GO term: lung ciliated cell differentiation
Species: Canis lupus familiaris
Database: Gene Ontology annotations
Description: The process in which a relatively unspecialized cell acquires specialized features of a lung ciliated cell. A lung ciliated cell is a specialized lung epithelial cell that contains cilia for moving substances released from lung secretory cells.
Identifier: GO:0061141
Parent terms: is a lung epithelial cell differentiation; is a multi-ciliated epithelial cell differentiation
Aspect: biological process
Evidence codes: IEA electronic annotation

Genes annotated directly (1):
- NFIB (nuclear factor I B): involved in, IEA
